# PD183049

Organism: Homo sapiens
Source: Probes & Drugs

Targets (11):
- HDAC1 (histone deacetylase 1): biochemical pActivity 5.58
- HDAC10 (histone deacetylase 10): biochemical pActivity 5.58
- HDAC11 (histone deacetylase 11): biochemical pActivity 5.58
- HDAC2 (histone deacetylase 2): biochemical pActivity 5.58
- HDAC3 (histone deacetylase 3): biochemical pActivity 5.58
- HDAC4 (histone deacetylase 4): biochemical pActivity 5.58
- HDAC5 (histone deacetylase 5): biochemical pActivity 5.58
- HDAC6 (histone deacetylase 6): biochemical pActivity 5.58
- HDAC7 (histone deacetylase 7): biochemical pActivity 5.58
- HDAC8 (histone deacetylase 8): biochemical pActivity 5.58
- HDAC9 (histone deacetylase 9): biochemical pActivity 5.58
